Organism: Mus musculus
Source: miEAA, GO Annotations indirect mature

microRNAs (34):
- mmu-miR-297a-5p
- mmu-miR-466f-3p
- mmu-miR-296-3p
- mmu-miR-344d-3p
- mmu-miR-125b-5p
- mmu-miR-149-5p
- mmu-miR-466i-3p
- mmu-miR-466l-3p
- mmu-miR-873a-5p
- mmu-miR-351-5p
- mmu-miR-103-3p
- mmu-miR-301b-3p
- mmu-miR-19a-3p
- mmu-miR-340-5p
- mmu-miR-466o-3p
- mmu-miR-208a-5p
- mmu-miR-539-3p
- mmu-miR-24-3p
- mmu-miR-19b-3p
- mmu-miR-362-3p
- mmu-miR-26a-5p
- mmu-miR-343
- mmu-miR-3473c
- mmu-miR-466m-3p
- mmu-miR-15a-5p
- mmu-miR-669f-3p
- mmu-miR-298-5p
- mmu-miR-425-5p
- mmu-miR-344e-3p
- mmu-miR-329-3p
- mmu-miR-381-3p
- mmu-miR-3074-2-3p
- mmu-miR-410-3p
- mmu-miR-3095-5p

microRNA set: negative regulation of heart rate (GO:0010459)
